Organism: Homo sapiens
Source: miEAA, GO Annotations indirect mature

microRNAs (155):
hsa-let-7b-5p, hsa-miR-1-3p, hsa-miR-103b, hsa-miR-106a-5p, hsa-miR-106b-5p, hsa-miR-122-5p, hsa-miR-1234-3p, hsa-miR-124-3p, hsa-miR-125a-3p, hsa-miR-1262, hsa-miR-1273h-5p, hsa-miR-128-3p, hsa-miR-129-5p, hsa-miR-132-3p, hsa-miR-143-3p, hsa-miR-143-5p, hsa-miR-148a-5p, hsa-miR-149-3p, hsa-miR-149-5p, hsa-miR-150-5p, hsa-miR-1539, hsa-miR-155-5p, hsa-miR-17-5p, hsa-miR-181b-5p, hsa-miR-183-3p,
hsa-miR-186-3p, hsa-miR-18a-3p, hsa-miR-1913, hsa-miR-192-5p, hsa-miR-19a-3p, hsa-miR-20a-5p, hsa-miR-20b-5p, hsa-miR-215-5p, hsa-miR-222-3p, hsa-miR-24-3p, hsa-miR-2467-5p, hsa-miR-26a-5p, hsa-miR-26b-5p, hsa-miR-27a-3p, hsa-miR-27b-3p, hsa-miR-302a-3p, hsa-miR-302b-3p, hsa-miR-302c-3p, hsa-miR-302d-3p, hsa-miR-302e, hsa-miR-30a-5p, hsa-miR-30b-3p, hsa-miR-30c-1-3p, hsa-miR-30c-2-3p, hsa-miR-30c-5p,
hsa-miR-30e-5p, hsa-miR-3121-5p, hsa-miR-3122, hsa-miR-3135b, hsa-miR-3149, hsa-miR-3152-5p, hsa-miR-32-5p, hsa-miR-324-3p, hsa-miR-335-5p, hsa-miR-33a-3p, hsa-miR-33a-5p, hsa-miR-33b-3p, hsa-miR-33b-5p, hsa-miR-3652, hsa-miR-3667-3p, hsa-miR-3689a-3p, hsa-miR-3689b-3p, hsa-miR-3689c, hsa-miR-372-3p, hsa-miR-373-3p, hsa-miR-375-3p, hsa-miR-383-3p, hsa-miR-3913-5p, hsa-miR-3934-3p, hsa-miR-3934-5p,
hsa-miR-412-3p, hsa-miR-4252, hsa-miR-4423-5p, hsa-miR-4430, hsa-miR-4452, hsa-miR-4473, hsa-miR-449b-3p, hsa-miR-450a-1-3p, hsa-miR-4536-5p, hsa-miR-4640-5p, hsa-miR-4691-3p, hsa-miR-4701-3p, hsa-miR-4707-3p, hsa-miR-4726-5p, hsa-miR-4728-5p, hsa-miR-4731-5p, hsa-miR-4774-3p, hsa-miR-4781-3p, hsa-miR-4793-3p, hsa-miR-483-3p, hsa-miR-504-3p, hsa-miR-508-5p, hsa-miR-5089-5p, hsa-miR-512-3p, hsa-miR-513a-5p,
hsa-miR-5186, hsa-miR-519d-3p, hsa-miR-520a-3p, hsa-miR-520b-3p, hsa-miR-520c-3p, hsa-miR-520d-3p, hsa-miR-520e-3p, hsa-miR-520f-3p, hsa-miR-520g-3p, hsa-miR-520h, hsa-miR-526b-3p, hsa-miR-5589-5p, hsa-miR-5693, hsa-miR-5698, hsa-miR-613, hsa-miR-619-5p, hsa-miR-636, hsa-miR-6499-3p, hsa-miR-6501-5p, hsa-miR-6506-5p, hsa-miR-6513-5p, hsa-miR-668-3p, hsa-miR-6734-3p, hsa-miR-6736-5p, hsa-miR-6748-5p,
hsa-miR-6762-5p, hsa-miR-6769a-5p, hsa-miR-6769b-5p, hsa-miR-6778-3p, hsa-miR-6779-5p, hsa-miR-6780a-5p, hsa-miR-6785-5p, hsa-miR-6788-5p, hsa-miR-6790-3p, hsa-miR-6791-3p, hsa-miR-6799-5p, hsa-miR-6801-3p, hsa-miR-6810-3p, hsa-miR-6821-3p, hsa-miR-6829-3p, hsa-miR-6836-3p, hsa-miR-6845-5p, hsa-miR-6883-5p, hsa-miR-7-5p, hsa-miR-7106-5p, hsa-miR-7107-5p, hsa-miR-744-3p, hsa-miR-744-5p, hsa-miR-764, hsa-miR-7703,
hsa-miR-7977, hsa-miR-887-5p, hsa-miR-92a-3p, hsa-miR-93-5p, hsa-miR-98-5p

microRNA set: phospholipid transporter activity (GO:0005548)
